Gene set: mitochondrial unfolded protein response (GO:0034514)
Species: Drosophila melanogaster
Database: FlyEnrichr library GO Biological Process GeneRIF
Set type: genes linked to the term through PubMed papers that mention both

Genes (10):
Hsp22, cathD, GstO2, foxo, Trap1, Pgam5, park, Marf, Pink1, YME1L
